Relations of Homo sapiens BLTP3A in MSigDB transcription factor motif sets, through Pathway Commons

BLTP3A has its expression controlled by ESRRA; HOXA4; MAF; MEIS1; NR2F2; PITX2; PPARA; RXRB.